Set: Human adenovirus D10 pIVa2 (gene: pIVa2)
Species: Homo sapiens
Database: Enrichr library Virus-Host PPI P-HIPSTer 2020
Set type: human proteins that interact, or are predicted to interact, with a virus or viral protein
Resource: http://phipster.org/

Genes (42):
ABCA10 ABCA3 ABCA6 ABCA7 ABCA9 ABCC1 ABCC11 ABCC12 ABCC2 ABCC3 ABCC6 ABCC9 ABCE1 ABCG8 ATM B2M BRCA1 CDK2 CFTR CSNK2A1 DHX15 ELAVL1 ESR1 EZR FN1
GRB2 GSK3B MSN RAD23B SRC STAT1 STAT3 SUMO2 TAP1 TAP2 TARS1 TERF2 TK1 TRIB3 UBC UBD VCP
